microRNA set: Slc29a3
Species: Mus musculus
Database: miEAA, miRTarBase mature

microRNAs (2):
- mmu-let-7b-5p
- mmu-miR-30e-5p
